Disease: brachydactyly type A1C
Species: Homo sapiens
Database: Rat Genome Database disease ontology annotations
Description: A brachydactyly type A1 has material basis in homozygous or heterozygous mutation in the GDF5 gene on chromosome 20q11.
Identifier: DOID:0110977
Synonyms: BDA1C; brachydactyly type A1, C
Parent terms: is a brachydactyly type A1; is a genetic disease
Evidence codes: IAGP association of genotype and phenotype; ISS sequence or structural similarity

Genes annotated directly (1):
- GDF5 (growth differentiation factor 5): IAGP from OMIM; IAGP from ClinVar PMID:12121354; ISS from MouseDO
